GO term: regulation of metanephros size
Species: Sus scrofa
Database: Gene Ontology annotations
Description: Any process that modulates the size of a metanephric kidney.
Identifier: GO:0035566
Synonyms: regulation of metanephric kidney size
Parent terms: is a regulation of kidney size; part of metanephros morphogenesis
Aspect: biological process
Evidence codes: IEA electronic annotation

Genes annotated directly (1):
- PAX2 (paired box 2): involved in, IEA
